Organism: Homo sapiens
Source: Harmonizome dataset HMDB Metabolites of Enzymes
Set type: metabolite
Association: protein-metabolite associations by manual literature curation
Measurement: association by literature curation

Genes (19):
- UGT1A10 (UDP glucuronosyltransferase family 1 member A10)
- UGT2B10 (UDP glucuronosyltransferase family 2 member B10)
- UGT2B4 (UDP glucuronosyltransferase family 2 member B4)
- UGT2B28 (UDP glucuronosyltransferase family 2 member B28)
- UGT2A1 (UDP glucuronosyltransferase family 2 member A1 complex locus)
- UGT2B15 (UDP glucuronosyltransferase family 2 member B15)
- GUSB (glucuronidase beta)
- UGT2B11 (UDP glucuronosyltransferase family 2 member B11)
- UGT1A5 (UDP glucuronosyltransferase family 1 member A5)
- UGT1A4 (UDP glucuronosyltransferase family 1 member A4)
- UGT1A9 (UDP glucuronosyltransferase family 1 member A9)
- UGT1A7 (UDP glucuronosyltransferase family 1 member A7)
- UGT2B17 (UDP glucuronosyltransferase family 2 member B17)
- UGT1A3 (UDP glucuronosyltransferase family 1 member A3)
- UGT1A8 (UDP glucuronosyltransferase family 1 member A8)
- UGT1A1 (UDP glucuronosyltransferase family 1 member A1)
- UGT2B7 (UDP glucuronosyltransferase family 2 member B7)
- UGT2A3 (UDP glucuronosyltransferase family 2 member A3)
- UGT1A6 (UDP glucuronosyltransferase family 1 member A6)

Set: 3,17-Androstanediol glucuronide
Link: http://www.hmdb.ca/metabolites/HMDB10321
